# H3K36me3_CD4+ CD25int CD127+ Tmem Primary Cells

Organism: Homo sapiens
Source: Harmonizome dataset Roadmap Epigenomics Histone Modification Site Profiles
Set type: histone modification site profile
Association: gene-histone modification site profile associations by modification of histone near gene in cell or tissue
Measurement: histone DNA-binding by ChIP-seq

Genes (70):
ACAT2, APBB3, ATP6V0B, AURKAP1, FAM174C, GDPD3, GVINP1, HNRNPDL, IMP4, IQCN, LCOR, LINC00102, LOC100129931, LOC641367, MIR128-1, MIR142, MIR3942, MIR4635, MIR4657, MIR4691, MIR4698, MIR4721, MIR4797, MIR621, MIR627,
MIR628, MIR647, MIR922, MUSTN1, MVP, NBPF10, ORMDL2, PGBD3, POPDC2, PTPRA, R3HDM2, RPS15A, SARNP, SEMA4D, SLC35A4, SNORA25, SNORA31, SNORA3B, SNORA53, SNORA55, SNORA62, SNORA64, SNORA68, SNORA70, SNORD116-16,
SNORD116-17, SNORD116-19, SNORD138, SNORD27, SNORD28, SNORD58C, SNORD66, SNORD69, SNORD83A, SNORD91B, SNORD94, SNORD97, SNORD99, TAS2R4, TMEM230, TRIM78P, VMA22, WDR97, ZFP36L2, ZMAT2
